Set: Alkaline Phosphatase
Species: Homo sapiens
Database: Harmonizome dataset dbGAP Gene-Trait Associations
Set type: trait
Association: gene-trait associations curated from genetic association studies
Measurement: genetic association by data aggregation from genome-wide association and other genetic association studies

Genes (23):
- NBPF3 (NBPF member 3)
- ABO (ABO, alpha 1-3-N-acetylgalactosaminyltransferase and alpha 1-3-galactosyltransferase)
- GPLD1 (glycosylphosphatidylinositol specific phospholipase D1)
- JMJD1C (jumonji domain containing 1C)
- ADAMTS13 (ADAM metallopeptidase with thrombospondin type 1 motif 13)
- CACFD1 (calcium channel flower domain containing 1)
- PNPLA3 (patatin like domain 3, 1-acylglycerol-3-phosphate O-acyltransferase)
- FUT2 (fucosyltransferase 2 (H blood group))
- CNGA3 (cyclic nucleotide gated channel subunit alpha 3)
- GGT1 (gamma-glutamyltransferase 1)
- LRRC75B (leucine rich repeat containing 75B)
- PDZRN4 (PDZ domain containing ring finger 4)
- C12orf43 (chromosome 12 open reading frame 43)
- ABHD12 (abhydrolase domain containing 12, lysophospholipase)
- ABCB11 (ATP binding cassette subfamily B member 11)
- ST3GAL4 (ST3 beta-galactoside alpha-2,3-sialyltransferase 4)
- CLEC9A (C-type lectin domain containing 9A)
- FADS2 (fatty acid desaturase 2)
- FAM13A (family with sequence similarity 13 member A)
- SEMA5A (semaphorin 5A)
- UNC13C (unc-13 homolog C)
- GCNT2 (glucosaminyl (N-acetyl) transferase 2 (I blood group))
- ST8SIA6 (ST8 alpha-N-acetyl-neuraminide alpha-2,8-sialyltransferase 6)
